Disease: Eosinophilia
Species: Homo sapiens
Database: Rat Genome Database disease ontology annotations
Description: Abnormal increase of EOSINOPHILS in the blood, tissues or organs.
Identifier: DOID:9001371
Synonyms: Eosinophilias; Tropical Eosinophilia; Tropical Eosinophilias
Parent terms: is a leukocyte disease
Child terms with annotated genes: Omenn syndrome (3); myeloproliferative disorder with eosinophilia (1); immunodeficiency 71 (1); eosinophilic esophagitis (14); eosinophilic gastroenteritis (6); Eosinophilic Pustular Folliculitis (1); Autoinflammation, Immune Dysregulation, and Eosinophilia (2); hypereosinophilic syndrome (30)
Evidence codes: EXP inferred from experiment; IAGP association of genotype and phenotype; IEP expression pattern; ISO sequence orthology

Genes annotated directly (21):
- ABCB1 (ATP binding cassette subfamily B member 1): IEP PMID:24717943
- BDKRB2 (bradykinin receptor B2): ISO PMID:10385260
- CCL11 (C-C motif chemokine ligand 11): IEP PMID:19296494
- CCL17 (C-C motif chemokine ligand 17): severity, IEP PMID:18395252
- CCL24 (C-C motif chemokine ligand 24): IEP PMID:19296494
- CCL26 (C-C motif chemokine ligand 26): IEP PMID:15947325; IEP PMID:19296494
- CCR3 (C-C motif chemokine receptor 3): IAGP PMID:17983872
- CEBPB (CCAAT enhancer binding protein beta): ISO PMID:24078688
- CYBA (cytochrome b-245 alpha chain): ISO PMID:19406829
- FIP1L1 (factor interacting with PAPOLA and CPSF1): IAGP PMID:23114151
- GATA3 (GATA binding protein 3): EXP from CTD PMID:27315767
- IL5 (interleukin 5): EXP from CTD PMID:11006010; IAGP PMID:14581138; ISO PMID:1988543 | severity, IEP PMID:18395252 | treatment, ISO PMID:1699772
- IL5RA (interleukin 5 receptor subunit alpha): IEP PMID:21762978
- KNG1 (kininogen 1): ISO PMID:1937926
- MYD88 (MYD88 innate immune signal transduction adaptor): EXP from CTD PMID:26882889
- PDGFRA (platelet derived growth factor receptor alpha): IAGP PMID:15284118; IAGP PMID:23114151
- PLAA (phospholipase A2 activating protein): IAGP from ClinVar PMID:16199547
- RAG2 (recombination activating 2): EXP from CTD PMID:27315767
- SHARPIN (SHANK associated RH domain interactor): EXP from CTD PMID:19650867
- TLR2 (toll like receptor 2): EXP from CTD PMID:26882889
- TLR4 (toll like receptor 4): EXP from CTD PMID:26882889

Further genes annotated to more specific terms (43):
- ABCG5 (ATP binding cassette subfamily G member 5)
- ADAM8 (ADAM metallopeptidase domain 8)
- AFG3L2 (AFG3 like matrix AAA peptidase subunit 2)
- ANG (angiogenin)
- ANKRD11 (ankyrin repeat domain 11)
- ANKRD27 (ankyrin repeat domain 27)
- ARPC1B (actin related protein 2/3 complex subunit 1B)
- C3 (complement C3)
- CAPN14 (calpain 14)
- CCL1 (C-C motif chemokine ligand 1)
- CCL2 (C-C motif chemokine ligand 2)
- CD40LG (CD40 ligand)
- CD44 (CD44 molecule (IN blood group))
- COL9A3 (collagen type IX alpha 3 chain)
- CXCL10 (C-X-C motif chemokine ligand 10)
- CXCL9 (C-X-C motif chemokine ligand 9)
- CYP2C19 (cytochrome P450 family 2 subfamily C member 19)
- DCLRE1C (DNA cross-link repair 1C)
- EPAS1 (endothelial PAS domain protein 1)
- F5 (coagulation factor V)
- FGFR2 (fibroblast growth factor receptor 2)
- HLA-DQA1 (major histocompatibility complex, class II, DQ alpha 1)
- HLA-DRB1 (major histocompatibility complex, class II, DR beta 1)
- IGHE (immunoglobulin heavy constant epsilon)
- IL10 (interleukin 10)
- IL13 (interleukin 13)
- IL1RN (interleukin 1 receptor antagonist)
- ITGB2 (integrin subunit beta 2)
- JAK1 (Janus kinase 1)
- NOS2 (nitric oxide synthase 2)
- NOS3 (nitric oxide synthase 3)
- OSMR (oncostatin M receptor)
- PDGFRB (platelet derived growth factor receptor beta)
- PECAM1 (platelet and endothelial cell adhesion molecule 1)
- PTGDR2 (prostaglandin D2 receptor 2)
- RAG1 (recombination activating 1)
- SCGB1A1 (secretoglobin family 1A member 1)
- SIN3A (SIN3 transcription regulator family member A)
- TBXA2R (thromboxane A2 receptor)
- TGFB1 (transforming growth factor beta 1)
- TNFSF8 (TNF superfamily member 8)
- TSLP (thymic stromal lymphopoietin)
- ZMYND11 (zinc finger MYND-type containing 11)
